Transcription factor: KLF10 (KLF transcription factor 10)
Species: Homo sapiens
Database: ChEA3, GTEx co-expression library
Content: the 300 genes whose expression follows the factor's most closely across GTEx samples

Co-expressed genes (300):
SLC19A2, ETF1, ABCF1, KLF11, PNRC1, CUL4A, AMOTL1, NAA50, CLIP1, CNBP, POLR3E, DDX19A, PPTC7, CEBPZ, NFIC, DNTTIP2, UTP15, FYTTD1, LTV1, HAT1, RRP15, NAF1, PPRC1, MAPKAPK5, UTP11,
PDE4D, FASTKD2, WHAMM, NXN, TEAD4, EHMT2, HECTD1, MID2, TOX4, PRKAR2A, CDKAL1, SVIL, PSMD11, WDR70, SNHG16, RRN3, ZBED11, TACC2, EXOC8, E2F6, MYC, STX17, CHMP1B, WDR43, DDX59,
PREP, ZBTB43, UBE3C, MIDN, NOP14, KRR1, TMEM70, CDV3, PLAA, ZNF582-DT, GATD1, ZFP90, GNL2, KPNA6, EIF4G1, FHIP1A, CDYL, MRM3, B3GALNT2, NOM1, RAD23B, ABCB7, EIF3A, SMTNL2, ADSL,
RAD23A, ATAT1, WWP1, CRYBG3, RPUSD4, PARD3, KDM7A, ASB2, NRIP1, NOP16, IP6K3, MAP3K14, USP38, YBX3, SEC24B, ABCB9, TSR1, PAFAH1B2, MRPL14, BCL2L13, MT1X, COQ8A, MAP3K20, UBE2G1, AKAP8,
AIMP2, MYOZ1, SCN4A, CHRAC1, NFX1, TMEM11, FHL3, SPPL2A, MLXIP, PPP6C, PSMD7, USO1, SLC2A4, ZNF703, PTPN14, GDI1, PYGM, PPP1R27, KPNA4, CSDE1, EIF2S1, CCNT1, SLAIN2, SRP68, MKNK2,
ZNF778, RAPSN, PGM1, FEM1A, KHDC1, CKM, DENND6B, EXOSC6, SMAD1, PRKRA, TRIM72, USP39, KLHL21, LINC02541, FLII, ABRAXAS2, EEPD1, LRRC47, TNNT1, FYCO1, LIMS1, MMADHC, SRFBP1, ARL3, NFATC1,
BEX3, CASZ1, BCOR, SLC25A25, ZW10, JPH1, KPNA1, KLHL41, TBCB, ATL2, SYNC, PSME3IP1, CYB5R1, C1orf21, UBE3A, KLHL30, MEF2D, FAM169A, C19orf25, PCBP1, PSMC1, ARHGAP33, ARIH1, DDX46, RIC1,
CALM2, WTAP, MITF, TRIM52-AS1, PSMD3, PRICKLE3, HAGHL, USP13, MRPS18A, WDR74, TIMM23B, NUDT19, RNFT2, ASB12, TNNI2, STAC3, HDAC4, WAPL, MYL1, MCPH1, PCBD2, GTF2IRD1, HOXA7, CUL5, ZNF805,
JSRP1, STRN3, DDX54, ACVR2B-AS1, LINC01996, TBX1, BACH1, RPS6KA3, ETS2, TRDN, YTHDF2, DNAJB6, IDI2, B3GAT3, SYPL2, NSMCE2, MYLK2, SLC35A5, TCEA2, IDE, INO80, TCEA3, TMEM14A, PSMC2, EIF3B,
UTP4, TADA2B, KARS1, URB2, KLHL40, THRAP3, GNB1, PHKG1, ENO3, CLPX, PDLIM3, BEX4, DCAF6, RAB12, NAT14, ZXDC, FOXJ2, CBLL1, RAP1GDS1, ARID5B, NLGN3, GBA1LP, SLC16A10, ZNF16, KIF3B,
NPLOC4, SYT11, KCNA7, LINGO4, MAFA, TNNI1, MYBPC1, ZNF177, DUSP29, RASA4B, LMO1, TMEM233, SPRTN, MACROD1, MYNN, BRD4, NALCN, SCRN1, MYOD1, TLCD5, RORC, NOP9, IFRD2, BECN1, MAP3K20-AS1,
RAB39B, EYA4, MED13, RSL1D1, ZFYVE27, BYSL, RYR1, ANKRD23, RASA4, PCNT, CACNG1, PTPRA, SETD7, JAKMIP2, PRPF18, EIF3C, DAP3, TMOD4, CACNG6, PRECSIT, IPO7, MED14, WNT9A, NRSN2, AP3M2
